Organism: Homo sapiens
Source: DGIdb

Targets (12):
- FLT4 (fms related receptor tyrosine kinase 4): DTC
- ABL1 (ABL proto-oncogene 1, non-receptor tyrosine kinase): DTC
- FYN (FYN proto-oncogene, Src family tyrosine kinase): DTC
- CSNK2A1 (casein kinase 2 alpha 1): DTC
- PIM1 (Pim-1 proto-oncogene, serine/threonine kinase): DTC
- LCK (LCK proto-oncogene, Src family tyrosine kinase): DTC
- GSK3A (glycogen synthase kinase 3 alpha): DTC
- CDK5 (cyclin dependent kinase 5): inhibitor; GuideToPharmacology
- GSK3B (glycogen synthase kinase 3 beta): inhibitor; DTC, GuideToPharmacology
- CDK2 (cyclin dependent kinase 2): DTC
- CDK1 (cyclin dependent kinase 1): inhibitor; GuideToPharmacology
- DYRK1A (dual specificity tyrosine phosphorylation regulated kinase 1A): DTC

Compound: 1-AZAKENPAULLONE
